DLX1 (distal-less homeobox 1)
Homo sapiens, ChEA3 tissue library, skin

Content: genes co-expressed with the factor in samples of this tissue

Co-expressed genes (300):
RP11-451H23.1 RP11-674E16.1 RP11-85L21.5 XXBAC-BPGBPG24O18.1 RP11-365O16.1 KRT18P26 RP11-175I17.6 RP11-574K11.27 RP11-321A17.3 RP5-994D16.12 ZNF839 RP11-392A14.9 RSAD1 NPB GDI2P2 RP11-686D22.3 BTBD18 RP11-667M19.1 GPATCH4 RP11-713H12.2 LYPD6 DLX2 SLC2A11 RP11-374M1.9 KDM5D
RP11-20L24.1 URGCP DHRS4L1 BOLA3P1 TRIM65 MAGEA2 ADAMTS6 RP11-576C12.1 MAGEA4 RP3-406C18.2 CSAG4 RP11-75A9.1 MAGEA3 CEP250 RP11-341D18.5 PAGE2 LYPD6B SF3B4 CSAG2 HBE1 IQCJ-SCHIP1 CDK5RAP3 MLLT10P1 CT45A5 EIF5A
AC007228.8 RRM2 ZSCAN29 CSAG1 SLC2A6 HMGA2 UTP25 CSAG3 RUMY4 NKX6-1 KIF18B CT45A1 CTPS1 PA2G4 RRS1 RELT TOMM40 NUDC PRPF19 XAGE1B NOL6 RP11-761N21.2 C1orf50 NR5A1 MAGEA6
CTD-2583A14.11 IRAK1 MGAT2P2 HNRNPA2B1 CD70 NAA50 MAGEA2B DIS3L UAP1 OR2W3 CT45A6 AD000091.3 HBS1L XAGE1A DUT FUS AC004945.1 UBE2S XPO5 NUCLEOLIN BRPF3 HIRIP3 FEN1 CCDC85A GRWD1
RP11-529A4.7 RRP12 TUBA1C CLN6 ISG20L2 BTBD8 RAVER1 MAGEA12 PCDHB6 MAGEA11 PSME3 RBM14 GATD1 VDAC1P4 CT45A3 TPM1 AC008171.1 U2AF2 DUXAP8 PLK1 CHERP PCDHB17P AATF NOC2L ANKRD52
TRIP13 HMGN2P3 SLC22A20P HOXB4 AC010287.1 ENPP7P4 DNMBP HSP90AA1 CH17-140K24.5 RPS16P8 PAGE5 POLR3A FOSL1 CTB-60B18.6 DNAJC27 CGB2 SOHLH2 SUV39H1 PIP5K1A RP11-893G17.4 COX6A1P2 IMP4 HNRNPAB ARL14EPL USP49
AC008173.1 FARSA MAGI2 DDX56 CCDC86 RP11-281O15.7 C1QBP ASF1B MYBL2 ELAVL1 DPH1 TMPOP2 RCC1 POLA2 CTD-2287O16.3 FANCB C8orf89 SPANXC RACGAP1 U2AF1 FTSJ3 HMGA1P1 SRP68 SSTR1 CKS1BP3
TIAM2 DDN RNF220 MAT2A CTB-60B18.17 MCIDAS HUS1B ALYREF RFWD3 PPIAP9 SF3B2 ID3 SPDYE3 FXR2 NSUN2 CT45A10 AURKB PTGES3 PSMD4 PCDH10 CYCS HDGF HOXB2 CCN1 DNAJC7
CDC37 DDA1 PDAP1 PRELID3BP8 DHX37 NRGN PPAN HNRNPA1 CTB-60B18.15 MEPCE SLC25A22 GAR1 AFAP1 CDCA5 CEP164 DSCR4 PAX8 EMC8 LA16C-60H5.7 INHBA LRWD1 MTCL2 ATAD3A CCT5 HNRNPA1P76
WDR62 ZC3H18 MUS81 ATP6V1H LHX1 SYT15 AK2 DFFBP1 RHBDF1 UBE2M NCAPD3 CORO1C ESPL1 CENPO PPIHP1 RP11-109P14.8 CDC20 QRFPR RPL7L1 STIP1 DCLK2 RUMY1 CSNK1D AAK1 FOXD1
HNRNPM PRR14 PTBP1 HNRNPLP1 PSMD2 PRPF4 AC016831.6 CAV3 CDC45 GPRC5A HSPA8 NIP7 RNPS1 PKMYT1 NRG1 GTSF1 FANCI BRCA1 USP36 E2F4 RP11-415I12.2 RP11-271K11.1 SPINDOC ID1 SRRT
NOP2 TCF25 ELAC2 NUF2 STRAP ACTN1 PRR22 MAGOH CGB8 TSLIG3A UTP6 NTAN1P2 ARHGDIA CCDC9B CCT2 DARS2 ENC1 YRDC PPM1G DYNC2I2 RBM8A DNMT1 UHRF1 TMPRSS15 H2AX
